Abnormal Blood Flow Velocity MP:0000233
Mus musculus, Enrichr library MGI Mammalian Phenotype Level 4 2024

Set type: genes associated with a phenotype
Resource: http://www.informatics.jax.org/

Genes (15):
- Nos3 (nitric oxide synthase 3, endothelial cell)
- Txnrd2 (thioredoxin reductase 2)
- Vgll4 (vestigial like family member 4)
- Apoe (apolipoprotein E)
- Erbb4 (erb-b2 receptor tyrosine kinase 4)
- Entpd1 (ectonucleoside triphosphate diphosphohydrolase 1)
- Acta2 (actin alpha 2, smooth muscle, aorta)
- Cited2 (Cbp/p300-interacting transactivator, with Glu/Asp-rich carboxy-terminal domain, 2)
- Cdk13 (cyclin dependent kinase 13)
- Spp1 (secreted phosphoprotein 1)
- Lox (lysyl oxidase)
- Klf3 (Kruppel-like transcription factor 3 (basic))
- Npas2 (neuronal PAS domain protein 2)
- Ptgs1 (prostaglandin-endoperoxide synthase 1)
- Dcbld2 (discoidin, CUB and LCCL domain containing 2)
